Organism: Drosophila melanogaster
Source: FlyBase gene groups

Members (2):
- Atpalpha (Na pump alpha subunit)
- JYalpha (JYalpha)

Gene group: Na[+]/k[+] transporting p-atpase - alpha subunits (ATPIIC)
Identifier: FBgg0000712
Parent terms: subgroup of Na[+]/k[+] transporting p-atpase subunits (ATP-NK); subgroup of P-type atpases (P-ATPASE)
